# leukodystrophy, hypomyelinating, 20

Organism: Homo sapiens
Source: GenCC gene-disease validity submissions

Genes (1):
- CNP (2',3'-cyclic nucleotide 3' phosphodiesterase): limited (autosomal recessive, Ambry Genetics); limited (unknown, Labcorp Genetics (formerly Invitae)) PMID:32128616

Identifier: MONDO:0033657
